oxidoreductase activity, acting on paired donors, with incorporation or reduction of molecular oxygen, NAD(P)H as one donor, and incorporation of one atom of oxygen
Candida tropicalis MYA-3404, Gene Ontology annotations

Catalysis of an oxidation-reduction (redox) reaction in which hydrogen or electrons are transferred from NADH or NADPH and one other donor, and one atom of oxygen is incorporated into one donor.

Identifier: GO:0016709
Parent terms: is a monooxygenase activity; is a oxidoreductase activity, acting on paired donors, with incorporation or reduction of molecular oxygen
Child terms with annotated genes: N,N-dimethylaniline monooxygenase activity (3); 3-hydroxybenzoate 6-monooxygenase activity (1)
Aspect: molecular function
Evidence codes: IEA electronic annotation

Genes annotated directly (1):
- COQ6 (putative N,N-dimethylaniline monooxygenase): enables, IEA

Further genes annotated to more specific terms (4):
CTRG_04420, CTRG_03917, CTRG_02446, CTRG_02278
